RP1-193H18.2
Homo sapiens, miEAA, NPInter mature

microRNAs (6):
hsa-miR-1197, hsa-miR-1271-3p, hsa-miR-129-5p, hsa-miR-182-3p, hsa-miR-379-3p, hsa-miR-96-5p
